Organism: Homo sapiens
Source: miEAA, GO Annotations indirect mature

microRNAs (52):
- hsa-miR-1249-5p
- hsa-miR-1275
- hsa-miR-146a-5p
- hsa-miR-149-3p
- hsa-miR-1976
- hsa-miR-3120-3p
- hsa-miR-3152-3p
- hsa-miR-345-5p
- hsa-miR-34a-5p
- hsa-miR-3664-5p
- hsa-miR-3690
- hsa-miR-371a-5p
- hsa-miR-4254
- hsa-miR-4279
- hsa-miR-4455
- hsa-miR-4499
- hsa-miR-4513
- hsa-miR-4519
- hsa-miR-4522
- hsa-miR-4525
- hsa-miR-4530
- hsa-miR-4665-5p
- hsa-miR-4695-5p
- hsa-miR-4722-5p
- hsa-miR-4723-5p
- hsa-miR-4728-5p
- hsa-miR-5008-5p
- hsa-miR-5010-5p
- hsa-miR-502-5p
- hsa-miR-5088-3p
- hsa-miR-5681a
- hsa-miR-5698
- hsa-miR-574-5p
- hsa-miR-6077
- hsa-miR-6081
- hsa-miR-6165
- hsa-miR-625-5p
- hsa-miR-637
- hsa-miR-6785-5p
- hsa-miR-6797-5p
- hsa-miR-6825-5p
- hsa-miR-6851-3p
- hsa-miR-6855-3p
- hsa-miR-6867-5p
- hsa-miR-6870-5p
- hsa-miR-6883-5p
- hsa-miR-6886-3p
- hsa-miR-7111-5p
- hsa-miR-873-3p
- hsa-miR-888-3p
- hsa-miR-892b
- hsa-miR-9500

microRNA set: CD40 receptor binding (GO:0005174)
